Organism: Mus musculus
Source: Gene Ontology annotations
Aspect: biological process
Evidence codes: IEA electronic annotation; IMP mutant phenotype; ISO sequence orthology

Genes annotated directly (3):
- Ap3b1 (adaptor-related protein complex 3, beta 1 subunit): involved in, IMP PMID:22560444
- Tax1bp1 (Tax1 (human T cell leukemia virus type I) binding protein 1): involved in, IEA; ISO
- Trim32 (tripartite motif-containing 32): acts upstream of or within, ISO

GO term: protein localization to phagocytic vesicle
A process in which a protein is transported to, or maintained in, a location within a phagocytic vesicle.
Identifier: GO:1905161
Synonyms: protein localisation in phagocytic vesicle; protein localisation to phagocytic vesicle; protein localisation to phagosome; protein localization in phagocytic vesicle; protein recruitment to phagosome
Parent terms: is a protein localization to organelle
